# DLX2 (distal-less homeobox 2)

Organism: Homo sapiens
Source: GTRD 20.06
Method: at least one ChIP-seq meta-cluster of the factor in the promoter, -1000 to +100 bp from the transcription start site

Bound genes (329):
ICA1 DCUN1D4 RIOK2 PHYKPL ENSG00000187534 SEPTIN8 GARNL3 UQCRH BCL2L15 ATP2C1 DNM2 NXN PAXBP1 RPS17P6 NASP LINC02253 TTI2 HNMT LOC93429 ENSG00000277320 SNCAIP-AS3 RNF145 RPF1 AC010976.1 HINT2
MPZL1 MIR223HG ACAA2 LINC00974 CAP1 PRR5L PLAC8 ARHGAP32 NFKBIZ ELP3 RND3 REPIN1 REG4 FERMT2 ZNF775 AC012368.2 AL138760.1 RN7SL108P AL121790.2 ARRDC3-AS1 C1orf226 ZNF106 MYOF TMCC1 PANK3
VCPIP1 ASTE1 ENSG00000228437 ENSG00000245750 ENSG00000241975 AP005137.2 H2BC5 MUC13 PRDM1 AC009097.4 RNU5D-1 MYO10 AL161938.1 CCDC192 MALSU1 NME1-NME2 PPP2R2A RPS27A LURAP1L-AS1 ENSG00000270024 PEX13 ENSG00000249262 BCL2L14 LUC7L2 C1orf21
RAD50 WSB2 SYNE2 IRS1 IMP4 LINC00365 LOC101928565 PMVK DNAH11 TSPAN8 AC078880.1 Metazoa_SRP UTRN TMEM39A PIM1 NPM1 LMO7 ENSG00000253013 EPS8 EML6 ENSG00000271220 HOXC6 TNRC18 AGPS ENC1
EFCAB14 AC022509.4 GPR160 KCNK1 HPGD ENSG00000213594 AL451042.1 ABCA15P LINC02453 YAP1 AGR3 REXO2 XPNPEP1 YJU2 SMAD3-AS1 ITGB5 CASP8 LRRC41 MTMR11 RPL7L1P8 PDE4D TMOD3 IGFL2-AS1 AC092839.2 LINC02541
GCNT3 RNF144A SP110 LRRC1 MIR194-2HG RNF125 SIRT4 PIPOX SPATS2L ELL3 ENSG00000263917 TDP2 LINC01133 NWD1 RNU5E-1 ENSG00000244167 NME1 ENSG00000232874 VMP1 ENSG00000225760 SMIM31 VILL CLIP1 SLC30A10 SUMF2
FASTKD4 SEMA3C ALDH18A1 IFT46 VTRNA1-1 ENSG00000247993 DMXL2 RNU4-72P NXPE1 LTBP1 LIMA1 CFDP1 AC020891.1 RPS27L A1CF ZNF217 SYTL5 SETD5 RAB13 DNTTIP2 SLC9A1 RAPGEF6 SUCLA2 DRC9 ARID5B
HEG1 KAZN AC126696.1 PDHX SNORC LINC02889 S100A16 RPL34P1 SPSB1 ENSG00000282988 ENSG00000236591 LINC01275 CLCN3 H2BC7 HOXA3 EVA1A-AS RN7SKP192 ENSG00000182621 VMA22 CLNK AL034349.1 FERMT1 PIERCE2 ANK3 AC027763.2
PSME2P3 CASP10 POMP PHF12 CEP83 AKAP13 ZCCHC14 AL139099.1 SCOC GDPGP1 KHDC4 LINC01619 LOC646012 ILRUN OAS1 RN7SKP193 RNU6-952P HMOX1 TMPRSS4 MAPK6 MTIF3 ADD3 MGAM2 SNORD13 PRLR
RPL35A CDC14B LEKR1 HOXA-AS3 PIP5K1B IL10RB HSD17B2 ENSG00000229473 STARD4 DNMBP EPCIP-AS1 MIR194-1 RBM47 CASD1 CTDSPL RNU6-1301P NAALADL2 LOC105370777 AL161937.1 PJA2 GNAL COL17A1 VTRNA1-2 THADA ERAP1
ENSG00000259641 INO80 LAMA3 ANAPC7 ENSG00000270954 ENSG00000214900 NOD1 TRIM31 TMEM8B AC104534.1 AKAP9 SH2D5 SLCO2B1 TBL1XR1 CFTR ENSG00000233516 FAM47E TERF2 CCDC159 MIR638 DUT ZC3H12D AC092675.1 LRRC66 VWA8
RNF186-AS1 SRI SPRED2 CLRN3 H2AC7 ATG4C JMJD1C PPFIBP2 PGM3 SNAP23 AL451085.1 PRKCI NGDN SGO2 NXPE4 PURB TRIO NOX1 LINC01730 CEP120 C1orf105 Y_RNA ENSG00000226580 ACAA1 AP4E1
R3HDM2-DT CDH17 JMY ARL14 AHR GLRX ARHGAP26 NR5A2 SELENOP ENSG00000227036 ENSG00000179362 NRXN1 MEF2C MLLT3 SMAD3 PIGC CAPZA2 ENSG00000250662 SPINK5 C8orf44 TGS1 DLGAP1-AS6 MBP YAE1 SCARA5
C17orf67 ENSG00000280265 CIB1 ENSG00000279029
